Organism: Bos taurus
Source: Gene Ontology annotations
Aspect: molecular function
Evidence codes: IBA biological aspect of ancestor; IEA electronic annotation; ISS sequence or structural similarity

Genes annotated directly (2):
- ENPP3 (ectonucleotide pyrophosphatase/phosphodiesterase 3): enables, ISS (has input P(1),P(3)-bis(5'-adenosyl) triphosphate(4-); has input P(1),P(4)-bis(5'-guanosyl) tetraphosphate(4-)); ISS; IEA
- NUDT2 (nudix hydrolase 2): enables, IEA; ISS; IBA

GO term: bis(5'-nucleosyl)-tetraphosphatase (asymmetrical) activity
Catalysis of the reaction: P(1),P(4)-bis(5'-nucleosyl)tetraphosphate + H2O = NTP + NMP. Acts on bis(5'-guanosyl)-, bis(5'-xanthosyl)-, bis(5'-adenosyl)- and bis(5'-uridyl)-tetraphosphate.
Identifier: GO:0004081
Parent terms: is a bis(5'-nucleosyl)-tetraphosphatase activity
